Organism: Danio rerio
Source: ZFIN single-gene phenotypes, by affected structure or process
Aspect: zebrafish anatomy

Genes whose perturbation gives this phenotype (1):
- ankk1 (ankyrin repeat and kinase domain containing 1): (decreased distribution) ankk1<qm3/qm3> (TU) ZDB-PUB-220226-24

Phenotype: medial valvula cerebelli
Medial division of the valvula cerebelli.
Identifier: ZFA:0000280
Synonyms: medial division; valvula cerebelli, pars medialis
Parent terms: is a anatomical entity; is a multi-tissue structure; part of valvula cerebelli
